Curated Gene Ontology annotations of one organism
Evidence codes: EXP inferred from experiment; IPI physical interaction; ISS sequence or structural similarity

GTPase activity (molecular function, GO:0003924)
- L (RNA-directed RNA polymerase L): enables, ISS

protein binding (molecular function, GO:0005515)
- P (Phosphoprotein): enables, IPI with UniProtKB:O91940 PMID:11257181; enables, IPI with UniProtKB:P22677 PMID:11257181; enables, IPI with UniProtKB:P22677 PMID:8609467
- L: enables, IPI with UniProtKB:P33454 PMID:11257181
- N (Nucleoprotein): enables, IPI with UniProtKB:P33454 PMID:11257181; enables, IPI with UniProtKB:P33454 PMID:8609467

extracellular region (cellular component, GO:0005576)
- G (Major surface glycoprotein G): located in, ISS

host cell Golgi membrane (cellular component, GO:0044178)
- F (Fusion glycoprotein F0): located in, ISS
- SH (Small hydrophobic protein): located in, ISS

host cell cytoplasm (cellular component, GO:0030430)
- M (Matrix protein): located in, ISS
- P: located in, EXP PMID:32878896
- 1C (Non-structural protein 1): located in, ISS
- M2-1 (Protein M2-1): located in, ISS
- L: located in, ISS
- M2-2 (Protein M2-2): located in, ISS
- N: located in, EXP PMID:32878896

host cell endoplasmic reticulum membrane (cellular component, GO:0044167)
- SH: located in, ISS

host cell mitochondrion (cellular component, GO:0033650)
- 1C: located in, ISS
- 1B (Non-structural protein 2): located in, ISS

host cell nucleus (cellular component, GO:0042025)
- M: located in, ISS
- 1C: located in, ISS
- M2-1: located in, ISS

host cell plasma membrane (cellular component, GO:0020002)
- M: located in, ISS
- F: located in, ISS
- SH: located in, ISS
- G: located in, ISS

virion membrane (cellular component, GO:0055036)
- F: located in, ISS
- SH: located in, ISS
- G: located in, ISS

Organism: Bovine respiratory syncytial virus ATCC51908
